fatty acid elongation, saturated fatty acid
Escherichia coli K-12, Gene Ontology annotations

Elongation of a saturated fatty acid chain.

Identifier: GO:0019367
Parent terms: is a fatty acid elongation
Aspect: biological process
Evidence codes: IDA direct assay

Genes annotated directly (1):
- fabF (3-oxoacyl-): acts upstream of or within, IDA PMID:9013860
